DGIdb Drug Targets 2026
Organism: Homo sapiens
Source: Harmonizome
Sets of proteins targeted by drugs by data aggregation

## DUAL SEH/FAAH INHIBITOR 11
Genes: EPHX2, FAAH

## GTX-758
Genes: LHCGR, ESR1

## METRAZOLINE OXALATE
Genes: KDM4E, KDM4A, EHMT2

## PROTEIN C CONCENTRATE (HUMAN)
Genes: PROC

## DENATONIUM
Genes: TAS2R13, TAS2R10, TAS2R46

## [125I]TYR-ALA-HEXARELIN
Genes: GHSR

## ALPHA-KETOTHIAZOLE ANALOGUE 36
Genes: F11

## 13,14-DIHYDRO-16-M-CHLOROPHENOXY-W-TETRANOR-PGF1Α
Genes: PTGFR

## TREM2 AGONIST C1
Genes: TREM2

## OSTN (81-102)
Genes: CMKLR2

## [111IN,90Y]DOTA-LAN
Genes: SSTR3, SSTR5, SSTR2

## WAY-255348
Genes: PGR

## LEVOMILNACIPRAN HYDROCHLORIDE
Genes: SLC6A4, SLC6A2

## ENPROFYLLINE
Xanthine bearing a propyl substituent at position 3. A bronchodilator, it is used for the symptomatic treatment of asthma and chronic obstructive pulmonary disease, and in the management of cerebrovascular insufficiency, sickle cell disease, and diabetic neuropathy. (Chemical Entities of Biological Interest Ontology, CHEBI_126237)
Genes: PDE4A, PDE4B

## FLUORESCEIN DIACETATE
Genes: RAPGEF4, HTT, PLK1

## PYRROLOPYRIMIDINE 48 [PMID: 22318156]
Genes: SCN9A

## DAPIROLIZUMAB PEGOL
Genes: CD40LG

## COMPOUND 31 [PMID: 17963374]
Genes: FDPS

## CYCLOPENTOLATE HYDROCHLORIDE
Genes: CHRM3

## IODINE I 131 TM-601
Genes: CLC

## TAK-220
Genes: CCR5

## PIMAGEDINE
Genes: NOS2, CCR2

## GABEXATE
Genes: TPSAB1, TFF2

## CARBETAPENTANE
Genes: CYP2D6, EHMT2

## SULFONAMIDE-01
Genes: CFTR

## AMPICILLIN SODIUM
Genes: GLS, POLH, POLK

## ANISINDIONE
Genes: GGCX, F2, SMN2, SMN1, TP53

## ADL5859
Genes: OPRD1, OPRK1, OPRM1

## GDC-0334
Genes: TRPA1

## PEPTIDE YY HUMAN (3-36)
Genes: NPY2R

